Organism: Mus musculus
Source: miEAA, GO Annotations indirect mature

microRNAs (8):
mmu-miR-181a-5p, mmu-miR-3062-5p, mmu-miR-343, mmu-miR-466d-5p, mmu-miR-466i-5p, mmu-miR-466k, mmu-miR-466l-5p, mmu-miR-881-3p

microRNA set: adenosine metabolic process (GO:0046085)
